# MP:0003051 curly tail

Organism: Mus musculus
Source: Enrichr library MGI Mammalian Phenotype 2017
Set type: genes associated with a phenotype

Genes (46):
Fkbp8, Celsr1, Ift140, T, Rpl38, Traf4, Zeb1, Tcf15, Glce, Mysm1, Ift54, Fzd3, Dchs1, Sox11, Zic2, Sc5d, Chuk, Mdfi, Fgf3, Sestd1, Noto, Lama5, Tcea1, Rps7, Lrp6,
Bmper, Grhl3, Dlg1, F2r, Tbx1, Dll3, Kdm2b, Scrib, Fat4, Grhl2, Aebp1, Plagl1, Irf6, Vangl2, Bmp10, Scd1, Apaf1, Pax3, Cyp26a1, Plxnb2, Psen1
